Organism: Danio rerio
Source: Alliance of Genome Resources disease annotations
Evidence codes: IEA electronic annotation

Associated genes (6):
- cacna1aa (calcium voltage-gated channel subunit alpha1 Aa): implicated via orthology, IEA based on Cacna1a (Mmu)
- cacna1ab (calcium voltage-gated channel subunit alpha1 Ab): implicated via orthology, IEA based on Cacna1a (Mmu)
- cacna1ba (calcium voltage-gated channel subunit alpha1 Ba): implicated via orthology, IEA based on CACNA1B (Hsa)
- cacna1bb (calcium voltage-gated channel subunit alpha1 Bb): implicated via orthology, IEA based on CACNA1B (Hsa)
- chrm1a (cholinergic receptor, muscarinic 1a): implicated via orthology, IEA based on CHRM1 (Hsa)
- chrm1b (cholinergic receptor, muscarinic 1b): implicated via orthology, IEA based on CHRM1 (Hsa)

Disease: Lambert-Eaton myasthenic syndrome
A neuromuscular junction disease that is characterized by an abnormality of acetylcholine (ACh) release at the neuromuscular junction which results from an autoimmune attack against voltage-gated calcium channels (VGCC) on the presynaptic motor nerve terminal.
Identifier: DOID:0050214
Synonyms: Eaton-Lambert Myasthenic-Myopathic Syndrome; Eaton-Lambert syndrome; LEMS; myasthenic-myopathic syndrome of Eaton Lambert
Parent terms: is a autoimmune disease of musculoskeletal system; is a autoimmune disease of peripheral nervous system; is a neuromuscular junction disease; is a Nervous System Paraneoplastic Syndromes
